antigen processing and presentation of peptide antigen (GO:0048002)
Homo sapiens, miEAA, GO Annotations indirect mature

microRNAs (40):
hsa-miR-106b-5p, hsa-miR-1199-3p, hsa-miR-1233-5p, hsa-miR-17-5p, hsa-miR-182-5p, hsa-miR-1908-3p, hsa-miR-196a-3p, hsa-miR-20a-5p, hsa-miR-20b-5p, hsa-miR-30a-5p, hsa-miR-339-5p, hsa-miR-3622a-3p, hsa-miR-3622b-3p, hsa-miR-3672, hsa-miR-4433a-3p, hsa-miR-4446-5p, hsa-miR-4510, hsa-miR-4755-5p, hsa-miR-4768-3p, hsa-miR-4786-5p, hsa-miR-4794, hsa-miR-5006-3p, hsa-miR-519d-3p, hsa-miR-544b, hsa-miR-6127,
hsa-miR-6129, hsa-miR-6130, hsa-miR-6133, hsa-miR-664a-5p, hsa-miR-6760-5p, hsa-miR-6765-3p, hsa-miR-6778-5p, hsa-miR-6849-3p, hsa-miR-6853-5p, hsa-miR-6864-3p, hsa-miR-6873-5p, hsa-miR-7162-3p, hsa-miR-769-5p, hsa-miR-8066, hsa-miR-93-5p
